Organism: Homo sapiens
Source: miEAA, GO Annotations mature

microRNAs (18):
hsa-miR-34a-5p, hsa-miR-34c-5p, hsa-miR-145-5p, hsa-let-7f-5p, hsa-miR-29b-3p, hsa-miR-520d-5p, hsa-miR-29c-3p, hsa-miR-34b-5p, hsa-miR-20a-5p, hsa-miR-200c-3p, hsa-miR-29a-3p, hsa-miR-449a, hsa-miR-379-5p, hsa-miR-146a-5p, hsa-miR-342-5p, hsa-miR-451a, hsa-miR-375-3p, hsa-miR-137-3p

microRNA set: negative regulation of protein kinase B signaling (GO:0051898)
